Organism: Caenorhabditis elegans
Source: Alliance of Genome Resources disease annotations
Evidence codes: IEA electronic annotation

Associated genes (3):
- gpx-3 (Glutathione peroxidase 3): implicated via orthology, IEA based on GPX3 (Hsa)
- gpx-4 (Glutathione peroxidase): implicated via orthology, IEA based on GPX3 (Hsa)
- gpx-5 (Glutathione peroxidase): implicated via orthology, IEA based on GPX3 (Hsa)

Disease: Barrett's adenocarcinoma
Identifier: DOID:7941
Synonyms: adenocarcinoma arising in Barrett's mucosa; Barrett adenocarcinoma
Parent terms: is a esophagus adenocarcinoma
